Gnathostoma Infection
Homo sapiens, Enrichr library Rare Diseases AutoRIF Gene Lists

Set type: genes associated with a disease
Resource: https://amp.pharm.mssm.edu/geneshot/

Genes (23):
ANG BAD BCR CAST CD40 CHIA CTSL GAN HIRA INTU ITCH KIT LAT MAK MAL MARS1 PEAK1 PRKN SACS SRI STRADA TES TNN
